Organism: Mus musculus
Source: miEAA, miRBase Seed family mature

microRNAs (1):
mmu-miR-6916-3p

microRNA set: UUGGUCU
